# Ncor2 (nuclear receptor co-repressor 2) (part 3 of 5)

Organism: Mus musculus
Source: TFLink, small- and large-scale evidence

Targets, continued:
Htr4, Htr5a, Htr6, Htr7, Htra1, Htra2, Htra3, Htra4, Hunk, Hus1, Huwe1, Hyal1, Hyal2, Hyal3, Hycc1, Hycc2, Hydin, Hyi, Hykk, Hyls1, Hyou1, Hypk, Iah1, Iars1, Iars2,
Iba57, Ibsp, Ibtk, Ica1, Ica1l, Icam1, Icam2, Icam5, Ice1, Ice2, Icmt, Icosl, Id1, Id2, Id3, Id4, Idh1, Idh2, Idh3a, Idh3b, Idh3g, Idi1, Idnk, Ido1, Ido2,
Ids, Idua, Ier2, Ier3, Ier3ip1, Ier5, Ier5l, Iffo1, Iffo2, Ifi203, Ifi204, Ifi209, Ifi214, Ifi27, Ifi30, Ifi35, Ifi44l, Ifih1, Ifit1, Ifit1bl1, Ifit1bl2, Ifit2, Ifit3, Ifit3b, Ifitm10,
Ifitm2, Ifitm3, Ifitm6, Ifitm7, Ifnar1, Ifnar2, Ifnb1, Ifngr1, Ifngr2, Ifnlr1, Ifrd1, Ifrd2, Ift122, Ift140, Ift172, Ift20, Ift22, Ift25, Ift27, Ift38, Ift43, Ift46, Ift52, Ift54, Ift56,
Ift57, Ift70a1, Ift70a2, Ift70b, Ift74, Ift80, Ift81, Ift88, Iftap, Igbp1, Igbp1b, Igdcc3, Igdcc4, Igf1, Igf1r, Igf2, Igf2bp1, Igf2bp2, Igf2bp3, Igf2r, Igfals, Igfbp1, Igfbp2, Igfbp3, Igfbp4,
Igfbp5, Igfbp7, Igfbpl1, Ighmbp2, Ighv1-58, Ighv3-5, Igkv4-63, Igkv5-37, Igkv5-48, Iglon5, Igsf10, Igsf11, Igsf21, Igsf3, Igsf5, Igsf6, Igsf8, Igsf9, Igsf9b, Ihh, Ik, Ikbip, Ikbkb, Ikbke, Ikbkg,
Ikzf2, Ikzf3, Ikzf4, Ikzf5, Il10ra, Il10rb, Il11ra1, Il12a, Il12b, Il12rb2, Il13ra1, Il13ra2, Il15, Il15ra, Il16, Il17d, Il17ra, Il17rb, Il17rc, Il17rd, Il18bp, Il1b, Il1r1, Il1r2, Il1rap,
Il1rapl1, Il1rapl2, Il1rl1, Il1rn, Il20ra, Il20rb, Il21r, Il22ra1, Il23a, Il27ra, Il33, Il34, Il3ra, Il4i1, Il4ra, Il6, Il6ra, Il6st, Il7, Il7r, Ildr2, Ilf2, Ilf3, Ilk, Ilkap,
Ilrun, Immp1l, Immp2l, Immt, Imp3, Imp4, Impa1, Impa2, Impact, Impdh1, Impdh2, Ina, Inafm1, Inafm2, Inava, Inca1, Incenp, Inf2, Ing1, Ing2, Ing3, Ing4, Ing5, Inha, Inhba,
Inhbb, Inhbc, Inhbe, Inhca, Inip, Inka1, Inka2, Inmt, Ino80, Ino80b, Ino80c, Ino80d, Ino80e, Inpp1, Inpp4a, Inpp4b, Inpp5a, Inpp5b, Inpp5d, Inpp5e, Inpp5f, Inpp5j, Inpp5k, Inppl1, Insc,
Insig1, Insig2, Insm1, Insm2, Insr, Insrr, Insyn1, Insyn2a, Insyn2b, Ints1, Ints10, Ints11, Ints12, Ints13, Ints14, Ints2, Ints3, Ints4, Ints5, Ints6, Ints6l, Ints7, Ints8, Ints9, Intu,
Invs, Ip6k1, Ip6k2, Ipcef1, Ipmk, Ipo11, Ipo13, Ipo4, Ipo5, Ipo7, Ipo8, Ipo9, Ipp, Ippk, Iqank1, Iqcb1, Iqcc, Iqce, Iqcf5, Iqcg, Iqch, Iqcj, Iqck, Iqgap1, Iqgap2,
Iqgap3, Iqschfp, Iqsec1, Iqsec2, Iqsec3, Iqub, Irag1, Irak1, Irak1bp1, Irak2, Irak3, Irak4, Ireb2, Irf1, Irf2, Irf2bp1, Irf2bp2, Irf2bpl, Irf3, Irf5, Irf7, Irf8, Irf9, Irgm1, Irgq,
Irs1, Irs2, Irs3, Irx2, Irx3, Irx4, Irx5, Irx6, Isca1, Isca2, Iscu, Isg15, Isg20, Isg20l2, Isl1, Isl2, Islr, Islr2, Ism1, Ism2, Isoc1, Isoc2a, Isoc2b, Ist1, Isx,
Isy1, Isyna1, Itch, Itfg1, Itfg2, Itga1, Itga10, Itga2b, Itga3, Itga4, Itga5, Itga6, Itga8, Itga9, Itgal, Itgav, Itgb1, Itgb1bp1, Itgb1bp2, Itgb3, Itgb3bp, Itgb5, Itgb6, Itgb7, Itgb8,
Itgbl1, Itih1, Itih2, Itih3, Itih4, Itih5, Itln1, Itm2a, Itm2b, Itm2c, Itpa, Itpk1, Itpka, Itpkb, Itpkc, Itpr1, Itpr2, Itprid1, Itprid2, Itprip, Itpripl1, Itsn1, Itsn2, Ivd, Ivns1abp,
Iws1, Iyd, Izumo1, Izumo4, Jade1, Jade2, Jade3, Jag1, Jag2, Jagn1, Jak1, Jak2, Jak3, Jakmip1, Jakmip2, Jakmip3, Jam2, Jam3, Jarid2, Jazf1, Jcad, Jchain, Jdp2, Jhy, Jkamp,
Jmjd1c, Jmjd4, Jmjd6, Jmjd7, Jmjd8, Jmy, Josd1, Josd2, Jph1, Jph3, Jph4, Jpt1, Jpt2, Jrk, Jrkl, Jtb, Jun, Junb, Jund, Jup, Kalrn, Kank1, Kank2, Kank3, Kank4,
Kansl1, Kansl1l, Kansl2, Kansl3, Kantr, Kars1, Kash5, Kat14, Kat2a, Kat2b, Kat5, Kat6a, Kat6b, Kat7, Kat8, Katna1, Katnal1, Katnal2, Katnb1, Katnbl1, Katnip, Kazald1, Kazn, Kbtbd11, Kbtbd12,
Kbtbd2, Kbtbd3, Kbtbd4, Kbtbd6, Kbtbd7, Kbtbd8, Kcmf1, Kcna1, Kcna2, Kcna3, Kcna4, Kcna6, Kcna7, Kcnab1, Kcnab2, Kcnab3, Kcnb1, Kcnb2, Kcnc1, Kcnc2, Kcnc3, Kcnc4, Kcnd1, Kcnd2, Kcnd3,
Kcne3, Kcnf1, Kcng1, Kcng2, Kcng3, Kcnh1, Kcnh2, Kcnh3, Kcnh4, Kcnh5, Kcnh6, Kcnh7, Kcnh8, Kcnip1, Kcnip2, Kcnip3, Kcnip4, Kcnj10, Kcnj11, Kcnj12, Kcnj15, Kcnj16, Kcnj2, Kcnj3, Kcnj4,
Kcnj6, Kcnj8, Kcnj9, Kcnk1, Kcnk10, Kcnk12, Kcnk13, Kcnk2, Kcnk3, Kcnk4, Kcnk5, Kcnk9, Kcnma1, Kcnmb2, Kcnmb3, Kcnmb4, Kcnn1, Kcnn2, Kcnn3, Kcnq2, Kcnq3, Kcnq4, Kcnq5, Kcnrg, Kcnt1,
Kcnt2, Kcnu1, Kcp, Kctd1, Kctd10, Kctd11, Kctd12, Kctd13, Kctd14, Kctd15, Kctd16, Kctd17, Kctd18, Kctd2, Kctd20, Kctd21, Kctd3, Kctd5, Kctd6, Kctd7, Kctd8, Kctd9, Kdelr1, Kdelr2, Kdelr3,
Kdg4, Kdm1a, Kdm1b, Kdm2b, Kdm3a, Kdm3b, Kdm4a, Kdm4b, Kdm4c, Kdm4d, Kdm5a, Kdm5b, Kdm5c, Kdm6a, Kdm6b, Kdm7a, Kdm8, Kdr, Kdsr, Keap1, Keg1, Khdc4, Khdrbs1, Khdrbs2, Khdrbs3,
Khk, Khnyn, Khsrp, Kiaa0100, Kiaa0895, Kiaa1522, Kidins220, Kif11, Kif13a, Kif13b, Kif14, Kif15, Kif16b, Kif17, Kif18a, Kif18b, Kif1a, Kif1b, Kif1c, Kif20a, Kif20b, Kif21a, Kif21b, Kif22, Kif23,
Kif24, Kif26a, Kif26b, Kif2a, Kif2c, Kif3a, Kif3b, Kif3c, Kif5a, Kif5b, Kif5c, Kif6, Kif7, Kif9, Kifap3, Kifbp, Kifc1, Kifc2, Kifc3, Kifc5b, Kin, Kirrel1, Kirrel2, Kirrel3, Kiss1,
Kiss1r, Kit, Kitl, Kiz, Klb, Klc1, Klc2, Klc3, Klc4, Klf10, Klf11, Klf13, Klf14, Klf15, Klf16, Klf2, Klf3, Klf4, Klf5, Klf7, Klf9, Klhdc1, Klhdc10, Klhdc2, Klhdc3,
Klhdc4, Klhdc7a, Klhdc8a, Klhdc8b, Klhdc9, Klhl1, Klhl10, Klhl11, Klhl12, Klhl13, Klhl14, Klhl15, Klhl17, Klhl18, Klhl2, Klhl20, Klhl21, Klhl22, Klhl23, Klhl24, Klhl25, Klhl26, Klhl28, Klhl29, Klhl3,
Klhl32, Klhl33, Klhl35, Klhl36, Klhl38, Klhl4, Klhl42, Klhl5, Klhl6, Klhl7, Klhl8, Klhl9, Klkb1, Klra2, Klrb1c, Kmo, Kmt2a, Kmt2b, Kmt2d, Kmt2e, Kmt5a, Kmt5b, Kmt5c, Kndc1, Kng1,
Kng2, Knl1, Knop1, Knstrn, Kntc1, Kpna1, Kpna2, Kpna3, Kpna4, Kpna6, Kpna7, Kpnb1, Kptn, Krabd3, Kras, Krcc1, Kremen1, Kremen2, Kri1, Krit1, Krr1, Krt18, Krt23, Krt33a, Krt4,
Krt73, Krt76, Krt77, Krt8, Krt80, Krtap1-5, Krtap10-25, Krtap13-20, Krtap14, Krtap16-3, Krtap2-22, Krtap28-13, Krtap4-2, Krtap4-25, Krtap4-7, Krtcap2, Krtcap3, Ksr1, Ksr2, Kti12, Ktn1, Kxd1, Kyat1, Kyat3, Kynu,
L1cam, L2hgdh, L3hypdh, L3mbtl1, L3mbtl2, L3mbtl3, L3mbtl4, Lacc1, Lactb, Lactb2, Lad1, Lag3, Lage3, Lair1, Lama1, Lama3, Lama4, Lama5, Lamb1, Lamb2, Lamb3, Lamc1, Lamc2, Lamc3, Lamp1,
Lamp2, Lamp5, Lamtor1, Lamtor2, Lamtor3, Lamtor4, Lamtor5, Lancl1, Lancl2, Lao1, Lap3, Laptm4a, Laptm4b, Large1, Large2, Larp1, Larp1b, Larp4, Larp4b, Larp6, Larp7, Lars1, Lars2, Las1l, Lasp1,
Lats1, Lats2, Lbh, Lbhd1, Lbp, Lbr, Lca5, Lca5l, Lcat, Lce1m, Lck, Lclat1, Lcmt1, Lcmt2, Lcn2, Lcor, Lcorl, Lcp1, Lcp2, Lctl, Ldah, Ldb1, Ldb2, Ldb3, Ldha,
Ldhb, Ldhd, Ldlr, Ldlrad3, Ldlrad4, Ldlrap1, Leap2, Lect2, Lef1, Lefty1, Leg1, Lekr1, Lemd1, Lemd2, Lemd3, Leng1, Leng8, Leng9, Leo1, Lep, Lepr, Leprot, Letm1, Letm2, Letmd1,
Lfng, Lgals1, Lgals12, Lgals3, Lgals3bp, Lgals4, Lgals8, Lgals9, Lgalsl, Lgi1, Lgi2, Lgi3, Lgi4, Lgmn, Lgr4, Lgr5, Lgr6, Lhfpl2, Lhfpl3, Lhfpl4, Lhfpl6, Lhfpl7, Lhpp, Lhx1, Lhx2,
Lhx3, Lhx4, Lhx5, Lhx6, Lhx8, Lhx9, Lias, Liat1, Lif, Lifr, Lig1, Lig3, Lig4, Lilrb4a, Lilrb4b, Lima1, Limch1, Limd1, Limd2, Limk1, Limk2, Lims1, Lims2, Lin28b, Lin37,
Lin52, Lin54, Lin7a, Lin7b, Lin7c, Lin9, Lingo1, Lingo2, Lingo3, Lins1, Lipa, Lipc, Lipe, Lipg, Lipm, Lipn, Lipt1, Lipt2, Litaf, Litafd, Lix1, Lix1l, Llgl1, Llgl2, Llph,
Lman1, Lman2, Lman2l, Lmbr1, Lmbr1l, Lmbrd1, Lmbrd2, Lmcd1, Lmf1, Lmf2, Lmln, Lmna, Lmnb1, Lmnb2, Lmntd1, Lmo1, Lmo2, Lmo3, Lmo4, Lmo7, Lmod3, Lmtk2, Lmtk3, Lmx1a, Lnpep,
Lnpk, Lnx1, Lnx2, Lonp1, Lonp2, Lonrf1, Lonrf2, Lonrf3, Loxl1, Loxl3, Lpar1, Lpar2, Lpar6, Lpcat1, Lpcat2, Lpcat3, Lpcat4, Lpgat1, Lpin1, Lpin2, Lpin3, Lpl, Lpo, Lpp, Lpxn,
Lrat, Lratd1, Lratd2, Lrba, Lrch1, Lrch2, Lrch3, Lrch4, Lrfn1, Lrfn2, Lrfn3, Lrfn4, Lrfn5, Lrg1, Lrguk, Lrif1, Lrig1, Lrig2, Lrig3, Lrmda, Lrp1, Lrp10, Lrp11, Lrp12, Lrp1b,
Lrp2, Lrp2bp, Lrp3, Lrp4, Lrp5, Lrp6, Lrp8, Lrpap1, Lrpprc, Lrr1, Lrrc1, Lrrc10b, Lrrc14, Lrrc15, Lrrc18, Lrrc2, Lrrc20, Lrrc23, Lrrc24, Lrrc25, Lrrc26, Lrrc27, Lrrc28, Lrrc3, Lrrc36,
Lrrc39, Lrrc3b, Lrrc3c, Lrrc4, Lrrc40, Lrrc41, Lrrc42, Lrrc43, Lrrc45, Lrrc46, Lrrc47, Lrrc49, Lrrc4b, Lrrc4c, Lrrc51, Lrrc52, Lrrc56, Lrrc57, Lrrc58, Lrrc59, Lrrc61, Lrrc63, Lrrc66, Lrrc7, Lrrc71,
Lrrc73, Lrrc74b, Lrrc75a, Lrrc75b, Lrrc8a, Lrrc8b, Lrrc8c, Lrrc8d, Lrrc9, Lrrcc1, Lrrd1, Lrrfip1, Lrrfip2, Lrriq1, Lrriq3, Lrrk2, Lrrn1, Lrrn2, Lrrn3, Lrrn4cl, Lrrtm1, Lrrtm2, Lrrtm3, Lrrtm4, Lrsam1,
Lrtm2, Lrwd1, Lsamp, Lsg1, Lsm1, Lsm10, Lsm11, Lsm12, Lsm14a, Lsm14b, Lsm2, Lsm3, Lsm4, Lsm5, Lsm6, Lsm7, Lsm8, Lsmem1, Lsp1, Lsr, Lss, Lta4h, Ltb4r2, Ltbp1, Ltbp2,
Ltbp4, Ltbr, Ltn1, LTO1, Ltv1, Luc7l, Luc7l2, Luc7l3, Lurap1, Lurap1l, Luzp1, Luzp2, Lxn, Ly6e, Ly6g2, Ly6g6e, Ly6h, Ly9, Ly96, Lyar, Lyl1, Lyn, Lypd1, Lypd6, Lypd6b,
Lypd8, Lypd8l, Lypla1, Lypla2, Lyplal1, Lyrm1, Lyrm2, Lyrm4, Lyrm7, Lyrm9, Lyset, Lysmd1, Lysmd2, Lysmd3, Lysmd4, Lyst, Lyz2, Lyzl4, Lyzl6, Lzic, Lztfl1, Lztr1, Lzts1, Lzts2, Lzts3,
M6pr, Mab21l2, Mab21l3, Mab21l4, Macf1, Macir, Maco1, Macrod1, Macrod2, Macroh2a1, Macroh2a2, Mad1l1, Mad2l1, Mad2l1bp, Mad2l2, Madcam1, Madd, Maea, Maf, Maf1, Mafa, Mafb, Maff, Mafg, Mafk,
Mageb3, Maged1, Maged2, Magee1, Mageh1, Magel2, Magi1, Magi2, Magi3, Magoh, Magohb, Magt1, Maip1, Mak, Mak16, Mal2, Malsu1, Malt1, Mamdc4, Maml1, Maml2, Maml3, Mamld1, Mamstr, Man1a,
Man1a2, Man1b1, Man1c1, Man2a1, Man2a2, Man2b1, Man2b2, Man2c1, Manba, Manbal, Manea, Maneal, Manf, Mansc1, Mansc4, Maoa, Maob, Map10, Map1a, Map1b, Map1lc3a, Map1lc3b, Map1s, Map2, Map2k1,
Map2k2, Map2k3, Map2k4, Map2k5, Map2k6, Map2k7, Map3k1, Map3k10, Map3k11, Map3k12, Map3k14, Map3k15, Map3k2, Map3k20, Map3k21, Map3k3, Map3k4, Map3k5, Map3k6, Map3k7, Map3k7cl, Map3k8, Map3k9, Map4, Map4k1,
Map4k2, Map4k3, Map4k4, Map4k5, Map6, Map6d1, Map7, Map7d1, Map7d2, Map9, Mapda, Mapk1, Mapk10, Mapk11, Mapk12, Mapk14, Mapk15, Mapk1ip1, Mapk1ip1l, Mapk3, Mapk4, Mapk6, Mapk7, Mapk8, Mapk8ip1,
Mapk8ip2, Mapk8ip3, Mapk9, Mapkap1, Mapkapk2, Mapkapk3, Mapkapk5, Mapkbp1, Mapre1, Mapre2, Mapre3, Mapt, Marchf1, Marchf10, Marchf11, Marchf2, Marchf3, Marchf4, Marchf5, Marchf6, Marchf7, Marchf8, Marchf9, Marcks, Marcksl1,
Marf1, Mark1, Mark2, Mark3, Mark4, Mars1, Mars2, Marveld1, Marveld2, Mas1, Maskbp3, Masp1, Mast1, Mast2, Mast3, Mast4, Mastl, Mat1a, Mat2a, Mat2b, Matcap1, Matk, Matn2, Matn3, Matr3,
Mau2, Mavs, Max, Mb21d2, Mbd2, Mbd3, Mbd4, Mbd5, Mbd6, Mbip, Mbl1, Mbl2, Mblac1, Mblac2, Mbnl1, Mbnl2, Mbnl3, Mboat1, Mboat2, Mboat7, Mbp, Mbtd1, Mbtps1, Mbtps2, Mc1r,
Mc4r, Mc5r, Mcam, Mcat, Mcc, Mccc1, Mccc2, Mcee, Mcemp1, Mcf2, Mcf2l, Mcfd2, Mchr1, Mcidas, Mcl1, Mcm10, Mcm2, Mcm3, Mcm3ap, Mcm4, Mcm6, Mcm7, Mcm8, Mcm9, Mcmbp,
Mcmdc2, Mcoln1, Mcph1, Mcrip1, Mcrip2, Mcrs1, Mctp1, Mctp2, Mcts1, Mcts2, Mcu, Mcub, Mcur1, Mdc1, Mdfi, Mdfic, Mdfic2, Mdga1, Mdga2, Mdh1, Mdh1b, Mdh2, Mdk, Mdm2, Mdm4,
Mdn1, Mdp1, Me1, Me2, Me3, Mea1, Meaf6, Meak7, Mecom, Mecp2, Mecr, Med1, Med10, Med11, Med12, Med12l, Med13, Med13l, Med14, Med15, Med16, Med17, Med18, Med19, Med20,
Med21, Med22, Med24, Med25, Med26, Med27, Med28, Med29, Med30, Med31, Med4, Med6, Med7, Med8, Med9, Medag, Mef2a, Mef2c, Mef2d, Megf10, Megf11, Megf8, Megf9, Mei4, Meig1,
Meiob, Meiosin, Meis1, Meis2, Meis3, Melk, Meltf, Memo1, Men1, Mepce, Mertk, Mesd, Mesp2, Mest, Met, Metap1, Metap1d, Metap2, Metrn, Metrnl, Mettl1, Mettl13, Mettl14, Mettl15, Mettl16,
Mettl17, Mettl18, Mettl2, Mettl21a, Mettl21e, Mettl22, Mettl23, Mettl24, Mettl25, Mettl25b, Mettl26, Mettl27, Mettl28, Mettl3, Mettl4, Mettl5, Mettl6, Mettl8, Mettl9, Mex3a, Mex3b, Mex3c, Mex3d, Mfap1a, Mfap1b,
Mfap2, Mfap3, Mfap3l, Mfap4, Mff, Mfge8, Mfhas1, Mfn1, Mfn2, Mfng, Mfsd1, Mfsd11, Mfsd12, Mfsd2a, Mfsd2b, Mfsd6, Mfsd8, Mga, Mgarp, Mgat1, Mgat2, Mgat3, Mgat4a, Mgat4b, Mgat4c,
Mgat5, Mgat5b, Mgll, Mgme1, Mgmt, Mgrn1, Mgst1, Mgst3, Mia2, Mia3, Mib1, Mib2, Mical1, Mical2, Micall1, Micall2, Micos10, Micos13, Micu1, Micu2, Micu3, Mid1, Mid1ip1, Mid2, Mideas,
Midn, Mief1, Mief2, Mien1, Mier1, Mier2, Mier3, Mif, Mif4gd, Miga1, Miga2, Miip, Milr1, Mims1, Mims2, Minar1, Mindy1, Mindy2, Mindy3, Mindy4, Mindy4b-ps, Mink1, Minpp1, Mios, Mipep,
Mipol1, Mis12, Mis18a, Mis18bp1, Misfa, Misp, Misp3, Mitd1, Mitf, Mix23, Mki67, Mkks, Mkln1, Mknk1, Mknk2, Mkrn1, Mkrn2, Mkrn3, Mks1, Mkx, Mlc1, Mlec, Mlf1, Mlf2, Mlh1,
Mlh3, Mlip, Mlkl, Mllt1, Mllt10, Mllt11, Mllt3, Mllt6, Mlst8, Mlx, Mlxip, Mlxipl, Mlycd, Mmaa, Mmab, Mmachc, Mmadhc, Mmd, Mmd2, Mme, Mmgt1, Mmgt2, Mmp11, Mmp12, Mmp13,
Mmp14, Mmp15, Mmp16, Mmp17, Mmp19, Mmp23, Mmp24, Mmp28, Mmp8, Mmp9, Mms19, Mms22l, Mmut, Mn1, Mnat1, Mnd1, Mndal, Mnmip1, Mns1, Mnt, Mnx1, Moap1, Mob1a, Mob1b, Mob2,
Mob3a, Mob3b, Mob3c, Mob4, Mocos, Mocs1, Mocs2, Mocs3, Mogat1, Mogs, Mok, Mon1a, Mon1b, Mon2, Morc2a, Morc3, Morc4, Morf4l1, Morf4l2, Morn1, Morn2, Morn3, Morn4, Morn5, Mosmo,
Mospd1, Mospd2, Mospd3, Mov10, Mpc1, Mpc2, Mpdu1, Mpdz, Mpeg1, Mpg, Mphosph10, Mphosph6, Mphosph8, Mphosph9, Mpi, Mplkip, Mpnd, Mpo, Mpp1, Mpp2, Mpp3, Mpp4, Mpp7, Mppe1, Mpped1,
Mpped2, Mprip, Mpst, Mpv17, Mpv17l, Mpv17l2, Mpz, Mpzl1, Mpzl2, Mpzl3, Mr1, Mrap, Mrap2, Mras, Mrc1, Mrc2, Mre11a, Mreg, Mrfap1, Mrgbp, Mrgpre, Mri1, Mrln, Mrm1, Mrm2,
Mrm3, Mrnip, Mro, Mroh1, Mroh5, Mroh7, Mroh8, Mroh9, Mrpl1, Mrpl10, Mrpl11, Mrpl12, Mrpl13, Mrpl14, Mrpl15, Mrpl16, Mrpl17, Mrpl18, Mrpl19, Mrpl2, Mrpl20, Mrpl21, Mrpl22, Mrpl23, Mrpl24,
Mrpl27, Mrpl28, Mrpl3, Mrpl30, Mrpl32, Mrpl33, Mrpl34, Mrpl35, Mrpl36, Mrpl37, Mrpl38, Mrpl39, Mrpl4, Mrpl40, Mrpl41, Mrpl42, Mrpl43, Mrpl44, Mrpl45, Mrpl46, Mrpl47, Mrpl48, Mrpl49, Mrpl50, Mrpl51,
Mrpl52, Mrpl53, Mrpl54, Mrpl55, Mrpl57, Mrpl58, Mrpl9, Mrps10, Mrps11, Mrps12, Mrps14, Mrps15, Mrps16, Mrps17, Mrps18a, Mrps18b, Mrps18c, Mrps2, Mrps21, Mrps22, Mrps23, Mrps24, Mrps25, Mrps26, Mrps27,
Mrps28, Mrps30, Mrps31, Mrps33, Mrps34, Mrps35, Mrps5, Mrps6, Mrps7, Mrps9, Mrrf, Mrs2, Mrtfa, Mrtfb, Mrto4, Ms4a19, Ms4a4b, Ms4a4c, Ms4a6b, Ms4a6d, Msantd1, Msantd2, Msantd3, Msc, Msh2,
Msh3, Msh4, Msh5, Msh6, Msi1, Msi2, Msl1, Msl2, Msl3, Msl3l2, Msmo1, Msr1, Msra, Msrb1, Msrb2, Msrb3, Mst1, Mstn, Msto1, Msx1, Mt-Cyb, Mt1, Mt2, Mt3, Mt4,
Mta1, Mta2, Mta3, Mtap, Mtarc1, Mtarc2, Mtbp, Mtch1, Mtch2, Mtcl1, Mtcl2, Mtcl3, Mtco1, Mtco2, Mtcp1, Mtdh, Mterf1a, Mterf1b, Mterf2, Mterf3, Mterf4, Mtf1, Mtf2, Mtfmt, Mtfp1,
Mtfr1, Mtfr1l, Mtfr2, Mtg1, Mtg2, Mthfd1, Mthfd1l, Mthfd2, Mthfd2l, Mthfr, Mthfs, Mthfsd, Mthfsl, Mtif2, Mtif3, Mtln, Mtm1, Mtmr1, Mtmr10, Mtmr11, Mtmr12, Mtmr14, Mtmr2, Mtmr3, Mtmr4,
Mtmr6, Mtmr7, Mtmr9, Mtnap1, Mtnd1, Mtnd2, Mtnd3, Mtnd4, Mtnd4l, Mtnd5, Mtnd6, Mtnr1a, Mto1, Mtor, Mtpap, Mtpn, Mtr, Mtres1, Mtrex, Mtrf1, Mtrf1l, Mtrr, Mtss1, Mtss2, Mttp,
Mturn, Mtus1, Mtus2, Mtx1, Mtx2, Mtx3, Muc1, Mug1, Mul1, Mup11, Mup14, Mup18, Mup5, Mus81, Mutyh, Mvb12a, Mvb12b, Mvd, Mvk, Mvp, Mx1, Mx2, Mxd1, Mxd3, Mxd4,
Mxi1, Mxra7, Myadm, Myadml2, Myb, Mybbp1a, Mybl2, Mybphl, Myc, Mycbp, Mycbp2, Mycl, Mycn, Myct1, Myd88, Mydgf, Myef2, Myg1, Myh1, Myh10, Myh11, Myh14, Myh7, Myh7b, Myh8,
Myh9, Myl1, Myl12a, Myl12b, Myl4, Myl6, Myl6b, Myl9, Mylip, Mylk, Mylpf, Mymk, Mymx, Mynn, Myo10, Myo15b, Myo18a, Myo19, Myo1b, Myo1c, Myo1d, Myo1e, Myo1g, Myo1h, Myo3b,
Myo5a, Myo5b, Myo6, Myo7a, Myo9a, Myo9b, Myof, Myom1, Myom2, Myorg, Mypop, Myrf, Myrip, Mysm1, Myt1, Myt1l, Myzap, Mzf1, Mzt1, Mzt2, N4bp2, N4bp2l1, N4bp2l2, N4bp3, Naa10,
Naa12, Naa15, Naa16, Naa20, Naa25, Naa30, Naa35, Naa38, Naa40, Naa50, Naa60, Naa80, Naaa, Nab1, Nab2, Nabp1, Nabp2, Naca, Nacad, Nacc2, Nadk, Nadk2, Nadsyn1, Nae1, Naf1,
Naga, Nagk, Naglu, Nagpa, Nags, Naif1, Nalcn, Nalf1, Nalf2, Nampt, Nanos1, Nanp, Nans, Nap1l1, Nap1l2, Nap1l3, Nap1l4, Nap1l5, Napa, Napb, Napepld, Napg, Naprt, Narf, Nars1,
Nars2, Nasp, Nat10, Nat2, Nat8f1, Nat8f2, Nat8l, Nat9, Natd1, Nav1, Nav2, Nav3, Naxd, Naxe, Nbas, Nbdy, Nbea, Nbeal1, Nbeal2, Nbl1, Nbn, Nbr1, Ncald, Ncam1, Ncam2,
Ncan, Ncapd2, Ncapg, Ncapg2, Ncaph, Ncaph2, Ncbp1, Ncbp2, Ncbp2as2, Ncbp3, Nccrp1, Ncdn, Nceh1, Ncf1, Ncf2, Ncf4, Nck1, Nck2, Nckap1, Nckap1l, Nckap5, Nckap5l, Nckipsd, Ncln, Ncoa1,
Ncoa2, Ncoa4, Ncoa5, Ncoa6, Ncoa7, Ncor2, Ncs1, Ncstn, Ndc1, Ndc80, Nde1, Ndel1, Ndfip1, Ndfip2, Ndn, Ndor1, Ndp, Ndrg1, Ndrg2, Ndrg3, Ndrg4, Ndst1, Ndst3, Ndst4, Ndufa1,
Ndufa10, Ndufa11, Ndufa12, Ndufa13, Ndufa2, Ndufa3, Ndufa5, Ndufa6, Ndufa7, Ndufa8, Ndufa9, Ndufab1, Ndufaf1, Ndufaf2, Ndufaf3, Ndufaf4, Ndufaf5, Ndufaf6, Ndufaf7, Ndufaf8, Ndufb10, Ndufb11, Ndufb2, Ndufb3, Ndufb4,
Ndufb5, Ndufb6, Ndufb7, Ndufb8, Ndufb9, Ndufc1, Ndufc2, Ndufs1, Ndufs2, Ndufs3, Ndufs4, Ndufs5, Ndufs6, Ndufs7, Ndufs8, Ndufv1, Ndufv2, Ndufv3, Neb, Nebl, Necab1, Necab2, Necab3, Necap1, Necap2,
Nectin1, Nectin2, Nectin3, Nedd1, Nedd4, Nedd4l, Nedd8, Nedd9, Nefh, Nefl, Nefm, Negr1, Neil1, Neil3, Nek1, Nek11, Nek2, Nek3, Nek4, Nek5, Nek6, Nek7, Nek8, Nek9, Nelfa,
Nelfb, Nelfcd, Nelfe, Nell1, Nell2, Nemf, Nemp1, Nemp2, Nes, Net1, Neto1, Neu1, Neu2, Neu3, Neurl1a, Neurl1b, Neurl2, Neurl3, Neurl4, Neurod1, Neurod2, Neurod6, Neurog1, Nexmif, Nexn,
Nf1, Nf2, Nfam1, Nfasc, Nfat5, Nfatc2, Nfatc2ip, Nfatc3, Nfe2l1, Nfe2l2, Nfe2l3, Nfia, Nfib, Nfic, Nfil3, Nfix, Nfkb1, Nfkb2, Nfkbia, Nfkbib, Nfkbid, Nfkbie, Nfkbil1, Nfkbiz, Nfrkb,
Nfs1, Nfu1, Nfx1, Nfxl1, Nfya, Nfyb, Nfyc, Ngb, Ngdn, Ngef, Ngly1, Ngrn, Nhej1, Nherf1, Nherf2, Nhlh2, Nhlrc1, Nhlrc2, Nhlrc3, Nhp2, Nhs, Nhsl1, Nhsl2, Niban1, Niban2,
Niban3, Nicn1, Nicol1, Nif3l1, Nifk, Nim1k, Nin, Ninj1, Ninj2, Ninl, Nip7, Nipa2, Nipal1, Nipal2, Nipal3, Nipbl, Nipsnap1, Nipsnap2, Nipsnap3b, Nisch, Nit1, Nit2, Nkain1, Nkain2, Nkain3,
Nkain4, Nkap, Nkapd1, Nkapl, Nkd1, Nkd2, Nkiras1, Nkiras2, Nkrf, Nktr, Nkx1-1, Nkx1-2, Nkx2-1, Nkx2-2, Nkx2-3, Nkx2-5, Nkx2-9, Nkx3-1, Nkx3-2, Nkx6-1, Nle1, Nlgn1, Nlgn2, Nlgn3, Nlk,
Nln, Nlrc4, Nlrp1b, Nlrp3, Nlrx1, Nmb, Nmbr, Nmd3, Nme1, Nme2, Nme3, Nme4, Nme5, Nme6, Nme7, Nme8, Nmi, Nmnat1, Nmnat2, Nmnat3, Nmral1, Nmrk1, Nmrk2, Nms, Nmt1,
Nmt2, Nnat, Nnmt, Nnt, Noa1, Noazfp, Nob1, Noc2l, Noc3l, Noc4l, Noct, Nod1, Nod2, Nog, Nol10, Nol11, Nol12, Nol3, Nol4, Nol4l, Nol6, Nol7, Nol8, Nol9, Nolc1,
Nom1, Nomo1, Nono, Nop10, Nop14, Nop16, Nop2, Nop53, Nop56, Nop58, Nop9, Nopchap1, Nos1, Nos1ap, Nos2, Nosip, Nostrin, Notch1, Notch3, Notch4, Notum, Nova1, Nova2, Nox1, Nox4,
Noxo1, Npas2, Npas4, Npat, Npb, Npbwr1, Npc1, Npc2, Npcd, Npdc1, Npepps, Npff, Npffr2, Nphp1, Nphp3, Nphp4, Nphs1, Npl, Nploc4, Npm1, Npm3, Npnt, Nppa, Nppc, Npr1,
Npr2, Npr3, Nprl2, Nprl3, Npsr1, Nptn, Nptx1, Nptx2, Nptxr, Npvf, Npy, Npy1r, Npy5r, Nqo1, Nqo2, Nr0b2, Nr1d1, Nr1d2, Nr1h2, Nr1h3, Nr1h4, Nr1i2, Nr1i3, Nr2c1, Nr2c2,
Nr2c2ap, Nr2e1, Nr2f1, Nr2f2, Nr2f6, Nr3c2, Nr4a1, Nr4a2, Nr4a3, Nr5a1, Nr5a2, Nr6a1, Nradd, Nrarp, Nras, Nrbf2, Nrbp1, Nrbp2, Nrcam, Nrdc, Nrde2, Nrep, Nrf1, Nrg1, Nrg2,
Nrg3, Nrg4, Nrip1, Nrip3, Nrm, Nrn1, Nrn1l, Nrp1, Nrp2, Nrros, Nrsn1, Nrtn, Nrxn1, Nrxn2, Nrxn3, Nsa2, Nsd1, Nsd2, Nsd3, Nsdhl, Nsf, Nsfl1c, Nsg1, Nsg2, Nsl1,
Nsmaf, Nsmce1, Nsmce2, Nsmce3, Nsmce4a, Nsmf, Nsrp1, Nsun2, Nsun3, Nsun4, Nsun5, Nsun6, Nsun7, Nt5c, Nt5c1a, Nt5c1b, Nt5c2, Nt5c3, Nt5c3b, Nt5dc1, Nt5dc2, Nt5dc3, Nt5e, Nt5el, Nt5m,
Ntan1, Ntaq1, Ntf5, Nthl1, Ntm, Ntmt1, Ntn1, Ntn3, Ntn4, Ntng1, Ntng2, Ntpcr, Ntrk1, Ntrk2, Ntrk3, Ntsr1, Nuak1, Nuak2, Nub1, Nubp1, Nubp2, Nubpl, Nucb1, Nucb2, Nucks1,
Nucleolin, Nudc, Nudcd1, Nudcd2, Nudcd3, Nudt1, Nudt12, Nudt13, Nudt14, Nudt16, Nudt16l1, Nudt17, Nudt18, Nudt19, Nudt2, Nudt21, Nudt22, Nudt3, Nudt4, Nudt5, Nudt6, Nudt7, Nudt8, Nudt9, Nuf2,
Nufip1, Nufip2, Nuggc, Numa1, Numb, Numbl, Nup107, Nup133, Nup153, Nup155, Nup188, Nup205, Nup210, Nup210l, Nup214, Nup35, Nup37, Nup42, Nup43, Nup50, Nup54, Nup58, Nup85, Nup88, Nup93,
Nupr1, Nupr2, Nus1, Nusap1, Nutf2, Nutm1, Nvl, Nwd1, Nwd2, Nxf1, Nxn, Nxnl2, Nxpe3, Nxpe5, Nxph1, Nxph3, Nxph4, Nxt1, Nxt2, Nyap1, Nyap2, Nynrin, Oacyl, Oaf, Oard1,
Oas1a, Oas1b, Oas1c, Oasl1, Oasl2, Oat, Oaz1, Oaz2, Obi1, Obsl1, Oca2, Ocel1, Ociad1, Ociad2, Ocln, Ocrl, Odad1, Odad3, Odad4, Odaph, Odc1, Odf2, Odf2l, Odr4, Ofd1,
Oga, Ogdh, Ogdhl, Ogfod1, Ogfod2, Ogfod3, Ogfr, Ogfrl1, Ogg1, Ogn, Ogt, Oip5, Oit3, Ola1, Olfm1, Olfm3, Olfml1, Olfml2b, Olfml3, Olig1, Olig2, Olig3, Olr1, Oma1, Omd,
Omg, Omp, Onecut1, Onecut2, Opa1, Opa3, Opcml, Ophn1, Oplah, Opn1sw, Opn3, Oprd1, Oprl1, Optc, Optn, Or10aa1, Or10ac1, Or10ak8, Or10d3, Or10d4b, Or10j27, Or10j3b, Or10p22, Or10q12, Or10s1,
Or12j5, Or13c7d, Or13f5, Or1i2, Or2av9, Or2b28, Or2w3b, Or2y1, Or2y1f, Or4a15, Or4c10, Or4c118, Or4c119, Or4c11c, Or4c15, Or4c35, Or4f4b, Or4k5, Or51f1, Or51i1, Or51r1, Or52a20, Or52a24, Or52ae9, Or52n20,
Or52n4, Or52z14, Or55b3, Or55b4, Or5ac23, Or5an11, Or5b113, Or5k15, Or5k3, Or5m11b, Or5t17, Or5w1, Or6c211, Or6e1, Or6p1, Or8b46, Or8d23, Or8g20, Or9a7, Or9m1b, Orai1, Orai2, Orai3, Orc1, Orc2,
Orc3, Orc4, Orc5, Orc6, Orm1, Orm2, Ormdl1, Ormdl2, Ormdl3, Os9, Osbp, Osbp2, Osbpl10, Osbpl11, Osbpl1a, Osbpl2, Osbpl3, Osbpl5, Osbpl6, Osbpl7, Osbpl8, Osbpl9, Oscar, Oscp1, Oser1,
Osgep, Osgepl1, Osgin1, Osgin2, Osm, Osr2, Ost4, Ostc, Ostf1, Ostm1, Otc, Otof, Otop1, Otop2, Otos, Otp, Otub1, Otub2, Otud1, Otud3, Otud4, Otud5, Otud6b, Otud7a, Otud7b,
Otulin, Otulinl, Otx1, Ovca2, Ovol2, Oxa1l, Oxct1, Oxgr1, Oxld1, Oxnad1, Oxr1, Oxsm, Oxsr1, P2rx1, P2rx2, P2rx3, P2rx4, P2rx6, P2ry1, P2ry12, P2ry13, P2ry14, P2ry2, P2ry6, P3h1,
P3h2, P3h3, P3h4, P4ha1, P4ha2, P4ha3, P4hb, P4htm, Pa2g4, Pabir1, Pabir2, Pabpc1, Pabpc2, Pabpc4, Pabpc4l, Pabpc5, Pabpn1, Pacc1, Pacrg, Pacrgl, Pacs1, Pacs2, Pacsin1, Pacsin2, Pacsin3,
Padi2, Padi6, Paf1, Pafah1b1, Pafah1b2, Pafah1b3, Pafah2, Pag1, Pagr1a, Pagr1b, Pah, Paics, Paip1, Paip2, Paip2b, Pak1, Pak1ip1, Pak2, Pak3, Pak4, Pak5, Pak6, Pakap, Palb2, Pald1,
Palld, Palm, Palm3, Palmd, Pals1, Pals2, Pam, Pam16, Pamr1, Pan2, Pan3, Pank1, Pank2, Pank3, Pank4, Panx1, Panx2, Paox, Papln, Papola, Papolg, Pappa2, Papss1, Papss2, Paqr3,
Paqr4, Paqr5, Paqr6, Paqr7, Paqr8, Paqr9, Pard3, Pard3b, Pard6a, Pard6b, Pard6g, Parg, Park7, Parl, Parm1, Parn, Parp10, Parp11, Parp12, Parp16, Parp2, Parp3, Parp4, Parp6, Parp8,
Parp9, Parpbp, Pars2, Parva, Parvb, Parvg, Pask, Pate1, Pate2, Patj, Patl1, Patz1, Pawr, Pax1, Pax2, Pax4, Pax5, Pax6, Pax9, Paxbp1, Paxip1, Paxx, Pbdc1, Pbk, Pbld1,
Pbld2, Pbrm1, Pbx1, Pbx2, Pbx3, Pbx4, Pbxip1, Pcare, Pcbd1, Pcbd2, Pcbp1, Pcbp2, Pcbp3, Pcbp4, Pcca, Pccb, Pcdh1, Pcdh10, Pcdh11x, Pcdh12, Pcdh15, Pcdh17, Pcdh18, Pcdh19, Pcdh20,
Pcdh7, Pcdh8, Pcdh9, Pcdhac1, Pcdhac2, Pcdhb4, Pcdhga1, Pcdhga10, Pcdhga11, Pcdhga3, Pcdhga4, Pcdhgb7, Pcdhgc3, Pcdhgc4, Pcdhgc5, Pced1a, Pced1b, Pcf11, Pcgf1, Pcgf2, Pcgf3, Pcgf5, Pcgf6, Pcid2, Pcif1
